# mitochondrial outer membrane translocase complex

Organism: Homo sapiens
Source: Harmonizome dataset GO Cellular Component Annotations
Set type: cellular component
Association: gene-cellular component associations from curated gene annotations
Measurement: association by literature curation

A large complex of the mitochondrial outer membrane that mediates transport of proteins into all mitochondrial compartments. (Gene Ontology, GO_0005742)

Genes (8):
- TOMM20 (translocase of outer mitochondrial membrane 20)
- TOMM20L (translocase of outer mitochondrial membrane 20 like)
- TOMM22 (translocase of outer mitochondrial membrane 22)
- TOMM40 (translocase of outer mitochondrial membrane 40)
- TOMM5 (translocase of outer mitochondrial membrane 5)
- TOMM6 (translocase of outer mitochondrial membrane 6)
- TOMM7 (translocase of outer mitochondrial membrane 7)
- TOMM70 (translocase of outer mitochondrial membrane 70)

Link: http://amigo.geneontology.org/amigo/term/GO:0005742
